Gene list: BIOCARTA_PDGF_PATHWAY
Species: Mus musculus
Database: MSigDB 2026.2.Mm, BioCarta pathways
Description: PDGF Signaling Pathway. Platelet Derived Growth Factor (PDGF) plays a critical role in cellular proliferation and development. The biologically active form is a dimer formed from the A and B chains. PDGF is active to a differing degree depending on which dimer is formed (AA, AB, or BB). The PDGF Receptor (PDGFR) is also a dimer and can form from the combination of the alpha and beta chains in any order (alpha-alpha, alpha-beta, beta-beta). The PDGFR dimer is only formed after ligand binding so the alpha/beta composition of the receptor can be influenced by the form of PDGF that is present. Upon binding of ligand the PDGFR is tyrosine phosphorylated and leads to the phosphorylation of several other cellular proteins.

Members (29):
Csnk2a1, Csnk2a2, Elk1, Fos, Grb2, Hras, Jak1, Jun, Map2k1, Map2k4, Map3k1, Mapk3, Mapk8, Pdgfa, Pdgfra, Pik3ca, Pik3cg, Pik3r1, Plcg1, Prkca, Prkcb, Raf1, Rasa1, Shc1, Sos1,
Srf, Stat1, Stat3, Stat5a
